# positive regulation of mitochondrial membrane permeability involved in apoptotic process

Organism: Gallus gallus
Source: Gene Ontology annotations
Aspect: biological process
Evidence codes: IEA electronic annotation

Any positive regulation of mitochondrial membrane permeability that is involved in apoptotic process.

Genes annotated directly (1):
- ATF2 (activating transcription factor 2): involved in, IEA

Further genes annotated to more specific terms (5):
RHOT2, VDAC2, RHOT1, BNIP3, BLOC1S2

Identifier: GO:1902110
Synonyms: positive regulation of mitochondrial membrane permeability involved in apoptotic cell death; positive regulation of mitochondrial membrane permeability involved in apoptotic programmed cell death; positive regulation of mitochondrial membrane permeability involved in programmed cell death by apoptosis; positive regulation of transport across mitochondrial membrane involved in apoptotic cell death; positive regulation of transport across mitochondrial membrane involved in apoptotic process; positive regulation of transport across mitochondrial membrane involved in apoptotic programmed cell death
Parent terms: is a regulation of mitochondrial membrane permeability involved in apoptotic process; is a mitochondrial outer membrane permeabilization involved in programmed cell death
Child terms with annotated genes: mitochondrial outer membrane permeabilization (5)
